Compound: Colfosceril palmitate
Species: Homo sapiens
Database: DSigDB
Evidence: text mining of abstracts

Genes named with it (10):
- ALB (albumin): PMID 20121171, 19350232, 22796783, 21889480, 22759980, 21488050
- CYLD (CYLD lysine 63 deubiquitinase): PMID 24291009, 23988335, 20858421, 19754058, 21702369
- DSC2 (desmocollin 2): PMID 24793879, 21596125, 20858421, 21931735, 19761759, 23590997
- GTF2A1L (general transcription factor IIA subunit 1 like): PMID 20554435, 20932964, 24411261, 21370902, 20959114, 21889491
- OPTN (optineurin): PMID 20197034, 23333632, 20826816, 19648651, 19648651, 19550365
- SFTPB (surfactant protein B): PMID 22790027, 23805757, 22118426, 22208194, 22208194, 21049919
- SLC25A16 (solute carrier family 25 member 16): PMID 21640149, 21618987, 23355776, 23587967, 20727921, 22759980
- SP5 (Sp5 transcription factor): PMID 23805757, 22118426, 22530695, 21555131, 19846443, 20175990
- TLR4 (toll like receptor 4): PMID 21816600, 24359024, 19648651, 19648651, 21856032
- TRAPPC9 (trafficking protein particle complex subunit 9): PMID 23031572, 22939965, 23773034, 23797303, 19819275
